Set: Hyperparathyroidism-jaw tumor syndrome
Species: Homo sapiens
Database: Enrichr library Rare Diseases AutoRIF ARCHS4 Predictions
Set type: genes associated with a disease
Resource: https://amp.pharm.mssm.edu/geneshot/

Genes (200):
DHX37, TAOK2, CCAR2, VARS1, LARP1, ZNF664, EIF3B, MFN2, CTNNA1, UBE3C, USP5, NOMO1, GCN1, PCNX3, GSK3A, HCFC1, ACTN4, COPG1, REPIN1, CHERP, PLEKHM2, CENPB, SLC27A4, UPF1, NECTIN2,
MOGS, ZNF768, DVL1, AKT1S1, SMG5, BLTP2, HMGXB3, RAD23B, EEF2, LAMP1, CDC42BPB, ATRN, NFE2L1, HIRA, LMNB2, TRAF7, ATP2A2, MGAT4B, DDX54, GATAD2A, STEAP3, ICMT, GBF1, U2AF2, RAB35,
AKT1, PRPF8, GRINA, GALNT2, PRRC2A, MAZ, NELFB, GTF3C1, SEPTIN9, SND1, GANAB, TBC1D9B, EIF4G1, UBE2M, SZRD1, P4HB, WDR5, TRIM28, SEC16A, UBA1, SEC61A1, NOMO2, PPP5C, VCP, CLUH,
CAPNS1, RAB5C, OGDH, KHSRP, PTPN11, TAF15, ARHGAP35, NCOR2, HNRNPUL1, MYBBP1A, GNB1, MLEC, ILRUN, TTYH3, YKT6, HDLBP, PKM, DLST, SREBF2, SMPD4, SCRIB, DDB1, PTPA, PRKCSH, POLR2A,
ERF, NAGLU, USP19, SURF4, GIPC1, STRN4, NACC1, KIAA2013, ATP1A1, SCAF1, ATN1, IRAK1, SUPT6H, NDST1, KIFC1, SLC25A10, SUPT5H, TMEM63B, IPO7, PTMS, APH1A, YBX1, FLII, ZC3H7B, PSMD3,
DVL3, PRPF19, SDF4, TRIP10, AP3D1, INCENP, NUCB1, FBXL19, ALYREF, E2F1, HNRNPL, CNOT3, CARM1, AP1B1, FAM168B, SLC39A7, SRRT, PHRF1, CLPTM1, SNX12, BAG6, AP1S1, CDK16, DAPK3, MYO1C,
ATAD3A, ANKRD52, PES1, NPLOC4, PRKACA, ABL1, KIF1C, MAPKAPK2, SLC4A2, H2AX, ISOC2, LMNB1, GPR107, SENP3, SSRP1, PIP5K1A, CCDC71, BSG, NOP9, LSS, GNB2, CD81, ESRRA, PTBP1, FUBP3,
RAVER1, PTPN23, HDGF, FAM120A, NIBAN2, RANGAP1, LONP1, MLLT1, INPPL1, CLTC, MAPKAP1, CHMP4B, BCAR1, LRRC59, CERS2, ARHGEF11, RRBP1, PLCB3, HUWE1, ZDHHC5, KDM5C, CALR, INTS1, ATXN2L, DAG1
